Gene list: WNK2
Organism: Homo sapiens
Source: Harmonizome dataset KEA Substrates of Kinases
Set type: kinase
Association: substrate-kinase associations from low-throughput or high-throughput phosphoproteomics data
Measurement: association by data aggregation
WNK lysine deficient protein kinase 2. The protein encoded by this gene is a cytoplasmic serine-threonine kinase that belongs to the protein kinase superfamily. The protein plays an important role in the regulation of electrolyte homeostasis, cell signaling survival, and proliferation. Alternative splicing results in multiple transcript variants. [provided by RefSeq, Sep 2013] (NCBI Entrez Gene Database, 65268)
Link: http://www.ncbi.nlm.nih.gov/gene/65268

Genes (1):
- WNK2 (WNK lysine deficient protein kinase 2)
